Organism: Escherichia coli K-12
Source: Gene Ontology annotations
Aspect: molecular function
Evidence codes: IBA biological aspect of ancestor; IDA direct assay; IEA electronic annotation

Genes annotated directly (1):
- rlmJ (23S rRNA m(6)A2030 methyltransferase): enables, IDA PMID:22847818; IEA; IBA

GO term: 23S rRNA (adenine(2030)-N(6))-methyltransferase activity
Catalysis of the reaction: S-adenosyl-L-methionine + adenine(2030) in 23S rRNA = S-adenosyl-L-homocysteine + rRNA containing N(6)-methyladenine(2030) in 23S rRNA.
Identifier: GO:0036307
Parent terms: is a rRNA (adenine-N6-)-methyltransferase activity
